# positive regulation of cell communication by electrical coupling

Organism: Mus musculus
Source: Gene Ontology annotations
Aspect: biological process
Evidence codes: IMP mutant phenotype; ISO sequence orthology; ISS sequence or structural similarity

Any process that increases the frequency, rate or extent of cell communication via electrical coupling. Cell communication via electrical coupling is the process that mediates signaling interactions between one cell and another cell by transfer of current between their adjacent cytoplasms via intercellular protein channels.

Genes annotated directly (2):
- Ank3 (ankyrin 3, epithelial): involved in, ISS; ISO
- Tmem43 (transmembrane protein 43): acts upstream of or within, IMP

Identifier: GO:0010650
Parent terms: is a positive regulation of cell communication; is a regulation of cell communication by electrical coupling
Regulates: positively regulates cell communication by electrical coupling
